Organism: Homo sapiens
Source: Harmonizome dataset PFOCR Pathway Figure Associations 2024
Set type: pathway
Association: protein-pathway associations extracted from figures in published literature
Measurement: association by literature curation

Genes (12):
HAS2, PTX3, BAX, SMAD1, TP53, BMP15, SMAD5, SMAD3, CASP9, STAR, GDF9, SMAD2

Gene set: PMC10671516__F1
Paracrine-mediated signaling between granulosa cells and oocytes (Pathway Figure Optical Character Recognition, )
Study: PMC10671516
Link: https://pfocr.wikipathways.org/figures/PMC10671516__F1.html
